abnormally localised ectoderm
Xenopus laevis, Xenbase phenotype annotations

An abnormally localised ectoderm.

Identifier: XPO:0126489
Synonyms: abnormal position of ectoderm

Genes whose perturbation gives this phenotype (1):
- shroom1.L (shroom family member 1 L homeolog): mRNA injection PMID:25480917
